# GTPBP3-MTO1 complex

Organism: Caenorhabditis elegans
Source: Gene Ontology annotations
Aspect: cellular component
Evidence codes: IBA biological aspect of ancestor

A protein complex consisting of GTP binding protein 3 (GTPBP3) and mitochondrial tRNA translation optimization 1 (MTO1). The complex catalyzes the formation of 5-taurinomethyluridine at wobble position U34 of mitochondrial tRNAs.

Genes annotated directly (1):
- mtcu-2 (Protein MTO1 homolog, mitochondrial): part of, IBA

Identifier: GO:7770010
Synonyms: 5-taurinomethyluridine-tRNA synthase
Parent terms: is a transferase complex
